Gene set: Cartilaginous cancer
Species: Homo sapiens
Database: Enrichr library Rare Diseases GeneRIF Gene Lists
Set type: genes associated with a disease
Resource: https://www.ncbi.nlm.nih.gov/gene/about-generif

Genes (261):
MIR127, CTSB, MAP3K7, CCN6, ANXA5, DCC, CASP3, PRICKLE1, GPI, TNFSF11, IHH, TNF, ZFP36L1, MIR96, EDN1, LRP5, CHI3L2, HDAC6, TRIB3, ITGB5, YY1, BCL10, RIOX1, BIRC5, MAPK3,
IGF1, LRP1, PTK2, MIR100, BDNF, PTGS2, NCOA2, NCOA1, BAG3, TF, HEY1, MYC, ETS1, IBSP, PTH, CSPG4, SMAD1, C1QTNF3, KRT18, LGALS3, SAA1, IDH2, TERT, OSCAR, FRAT1,
HDAC4, EXT2, IL1A, ID1, SOST, MMP7, ADAMTS16, DICER1, VEGFA, TYROBP, TNFRSF11B, MIR16-2, COL16A1, IL6, PDPN, PTCH1, MAPK14, HLA-B, GLI3, ITGB3, CHI3L1, ZBTB7A, HGF, RETN, MAPK1,
NFATC1, BDKRB2, PRKAA1, ADAMTS4, MIR20A, NAPRT, GFAP, SP1, MIR30B, MIR140, CRYAB, FGFR1, MIR503, PTEN, IGF2BP3, IDH1, TRIB2, HMGA2, FGF2, COMP, GJA1, MIA, TCF7L2, HSPA6, RUNX2,
LDHA, COL19A1, SETBP1, PDCD4, MMP14, P3H2, DCX, MGP, TFAP2E, RMRP, MDM2, MBTPS1, MIR16-1, PTGER1, IRF5, HSPA5, HIF1A, HYAL1, IRS4, CCN4, PLAG1, ADAMTS5, CXCL12, ADAM10, LTF,
SMAD3, PARP1, MCAM, ANKH, SNAI1, CDK4, PRICKLE2, GDF5, ITGA6, RAC1, THRAP3, CDKN2A, MUC16, TGFBR1, RELA, SIRT1, TP53, CDH1, PIN1, ALX1, EGFR, KLK14, FBXW8, INHBA, FGFR3,
NAMPT, MMP8, ETV6, ROR2, CASP9, MMP1, CNMD, ITGB4, VEGFC, ITGA2, CHIT1, TP63, MMP3, BAG1, MIR381, COL4A5, ERG, BCL2L1, NFKB1, MAZ, COL2A1, BMP2, EZR, ITGAV, MACIR,
RANBP9, HSPA1A, SP7, PTH1R, TIMP3, MUC1, ADAMTS1, PPARG, MIR223, H3-3B, ADAMTS9, MTOR, AQP1, PMP22, TNFRSF11A, PRKCA, FAS, SMO, EWSR1, AREG, LPP, DNAJB6, MATN3, EFNB1, THBS2,
NKX3-2, ADAM28, MET, ADIPOR2, MMP13, TREM1, PDCD5, AMACR, PRKCD, ACAN, TRIB1, FGF23, USP1, IRS1, CCN3, DMP1, CTNNB1, IGFBP5, STAT3, CXCL8, CDKN1A, TBXT, CLIC1, HDAC3, EFNA5,
MMP2, FGFR2, CCN1, STC2, MIR494, BDKRB1, CD24, NTN1, XPO1, TGFB1, CLEC3A, SPARC, MMP9, CD44, MIR519D, ITGB1, NCOA3, EXT1, PTPN11, ADAMTS3, COL10A1, POSTN, IL1B, STC1, DDR2,
PTPRS, PTHLH, SHH, COL12A1, ADIPOR1, CXCR4, BMP4, SOX9, KNG1, MMP28, ENG
